Organism: Homo sapiens
Source: Enrichr library ENCODE and ChEA Consensus TFs from ChIP-X (part 2 of 2)
Set type: target genes near binding peaks of a transcription factor in ChIP experiments

Genes, continued:
MPP1, MPRIP, MPV17L2, MPZL1, MR1, MRE11, MROH8, MRPL11, MRPL18, MRPL2, MRPL28, MRPL37, MRPL4, MRPL41, MRPL47, MRPL50, MRPL51, MRPS12, MRPS17, MRPS18A, MRPS18C, MRPS27, MRPS30, MRPS9, MRTFA,
MSANTD4, MSH2, MSL3, MSMO1, MSRB1, MSTO1, MSTO2P, MSX1, MTCH2, MTERF2, MTF1, MTFP1, MTFR1, MTFR2, MTHFD1, MTHFD2, MTHFR, MTHFSD, MTM1, MTMR11, MTMR12, MTMR14, MTMR4, MTO1, MTOR,
MTR, MTREX, MTRFR, MTRR, MTTP, MTURN, MUM1, MUS81, MUTYH, MVB12A, MVD, MVK, MXD1, MXD3, MXD4, MYBPC2, MYC, MYD88, MYDGF, MYH10, MYH9, MYL6, MYLIP, MYO19, MYRF-AS1,
MZT1, N4BP2, NAA10, NAA16, NAA38, NAA60, NABP1, NABP2, NACC1, NACC2, NADK2, NAGA, NAGLU, NAIF1, NANOS1, NANS, NAP1L4, NAPA, NARF, NARS1, NASP, NAT9, NATD1, NAXD, NBR1,
NBR2, NCAPD2, NCAPD3, NCAPG2, NCBP1, NCBP2, NCDN, NCEH1, NCK1, NCKAP5L, NCOA2, NDUFA11, NDUFA2, NDUFA6, NDUFAF2, NDUFAF3, NDUFAF8, NDUFB11, NDUFB3, NDUFB5, NDUFS8, NDUFV3, NEK2, NEK7, NEMP1,
NET1, NEU1, NEURL4, NF2, NFATC2IP, NFATC3, NFATC4, NFE2L1, NFIA, NFIL3, NFKB2, NFKBIB, NFYA, NFYB, NFYC, NGDN, NHERF1, NHP2, NICN1, NID2, NIP7, NIPAL1, NIPAL3, NIPBL, NKTR,
NKX3-1, NLK, NME7, NMNAT1, NMRAL1, NMT1, NNT, NOL12, NOL6, NONO, NOP16, NOP56, NOPCHAP1, NOX5, NPAT, NPC2, NPHP4, NPTN, NQO1, NR1D1, NR1D2, NR2C2, NR3C2, NR4A2, NR4A3,
NR6A1, NRBP1, NRDC, NRXN2, NSD2, NSD3, NSDHL, NSMCE1, NT5DC2, NUAK2, NUBP2, NUCB1, NUCB2, NUCKS1, NUCLEOLIN, NUDC, NUDCD2, NUDT13, NUDT16, NUDT16L1, NUDT18, NUDT19, NUDT2, NUDT21, NUDT22,
NUFIP1, NUFIP2, NUMA1, NUMB, NUMBL, NUP133, NUP214, NUP37, NUP42, NUP43, NUP62CL, NUP88, NUP93, NUP98, NUS1, NUSAP1, NXPE3, NXT1, NXT2, OARD1, OAT, OAZ1, OCEL1, ODAD3, ODF2,
ODF2L, OGDH, OGFOD1, OGG1, OIP5, OIP5-AS1, OLA1, OLMALINC, ONECUT2, OPA3, ORAI3, ORC2, ORC3, ORC6, ORMDL1, ORMDL2, ORMDL3, OS9, OSBP, OSBPL2, OSBPL3, OSBPL9, OSCP1, OSER1, OSGEP,
OSGIN2, OSR2, OTUB2, OTUD5, OTUD6B, OTULINL, OTX1, OXLD1, OXNAD1, OXSR1, P4HB, PA2G4, PAAF1, PABIR2, PABPN1, PACRGL, PACSIN2, PAF1, PAGE4, PAGR1, PAICS, PAIP1, PAIP2B, PAK4, PALS1,
PAN2, PANK1, PANK2, PANK3, PAQR4, PARD6A, PARD6B, PARP3, PARP6, PARPBP, PARS2, PASD1, PASK, PBX1, PBX3, PBX4, PBXIP1, PC, PCBP2, PCCA, PCCB, PCDH9, PCF11, PCGF1, PCIF1,
PCK2, PCLAF, PCNA, PCNA-AS1, PCNT, PCNX3, PCSK4, PCSK7, PCYOX1L, PCYT1A, PCYT2, PDCD10, PDCD11, PDCD2, PDCD4, PDCD6, PDCD7, PDCL, PDE6D, PDHA1, PDIA3, PDIA4, PDIA6, PDIK1L, PDK2,
PDK3, PDK4, PDLIM7, PDP1, PDP2, PDXP, PDZD11, PDZD7, PDZD8, PEBP1, PEDS1, PEDS1-UBE2V1, PEF1, PER1, PER2, PER3, PET100, PEX1, PEX16, PEX19, PEX2, PEX3, PEX7, PFKFB2, PFN4,
PGAP2, PGAP3, PGBD4, PGD, PGK1, PGP, PGPEP1L, PGRMC2, PHB1, PHC3, PHETA1, PHF1, PHF12, PHF14, PHF19, PHF20, PHF20L1, PHF5A, PHF6, PHF8, PHGDH, PHKG2, PHLPP1, PHOSPHO1, PHPT1,
PHRF1, PHTF2, PHYH, PI4K2A, PIAS4, PIBF1, PICALM, PIF1, PIGA, PIGF, PIGN, PIGS, PIGT, PIGW, PIH1D1, PIK3C3, PIK3IP1, PIK3R3, PILRB, PIM2, PIM3, PIMREG, PIN1, PIN4, PINX1,
PIP4K2B, PIP4P1, PIP5K1A, PIP5K1C, PIP5KL1, PITRM1, PJA2, PKM, PKN2, PKNOX1, PKP4, PLA2G15, PLA2G3, PLA2G6, PLAG1, PLCG1, PLCL1, PLCXD1, PLCXD2, PLEKHA8, PLEKHG2, PLEKHH2, PLEKHH3, PLGRKT, PLIN3,
PLK1, PLK4, PLPBP, PLPP1, PLPP7, PLXNB3, PMEL, PMF1, PMF1-BGLAP, PMM1, PMS1, PMS2, PMS2P1, PMS2P2, PMS2P4, PNKD, PNKP, PNN, PNO1, PNP, PNPLA1, PNPLA2, PNPLA7, PNPO, PNPT1,
PNRC1, PNRC2, POC1A, POC5, PODNL1, PODXL2, POGLUT2, POGZ, POLA1, POLD2, POLD4, POLDIP3, POLG, POLL, POLM, POLR1A, POLR1B, POLR1D, POLR1E, POLR1H, POLR2A, POLR2G, POLR2I, POLR2K, POLR3A,
POLR3F, POLR3GL, POLR3H, POLR3K, POLRMT, POMT2, POP1, POP5, PORCN, POU3F1, POU3F2, PPARA, PPARD, PPAT, PPCDC, PPFIA1, PPFIA3, PPFIBP1, PPIA, PPIB, PPIF, PPIL1, PPM1B, PPM1D, PPM1K,
PPOX, PPP1R15B, PPP1R3B, PPP1R3E, PPP1R3F, PPP1R7, PPP2R1A, PPP2R5A, PPP2R5D, PPP2R5E, PPP3CA, PPP3CA-DT, PPP4R3B, PPP5C, PPP6R3, PPT1, PPWD1, PQBP1, PRADC1, PRC1, PRCC, PRCP, PRDM10, PRDM10-DT, PRDX5,
PRDX6, PRKACA, PRKAR1A, PRKAR2A, PRKCSH, PRKCZ, PRKDC, PRMT1, PRMT5, PROCA1, PROSER3, PRPF19, PRPF31, PRPF38B, PRPF40A, PRPF40B, PRPF8, PRPS1, PRPSAP2, PRR11, PRR12, PRR13, PRR14, PRRC1, PRRT2,
PRUNE1, PRXL2A, PSAT1, PSENEN, PSMA3, PSMA3-AS1, PSMA4, PSMA5, PSMA6, PSMB1, PSMB3, PSMB8, PSMC3, PSMC3IP, PSMD10, PSMD14, PSMD3, PSMD4, PSMD5, PSME2, PSME3IP1, PSPH, PSRC1, PTBP1, PTCD2,
PTCD3, PTDSS2, PTGER4, PTK2B, PTMA, PTP4A1, PTP4A2, PTPA, PTPDC1, PTPN1, PTPN13, PTPN18, PTPN4, PTPN6, PTPRS, PTRH1, PTS, PUM3, PURG, PWWP2A, PXMP4, PYCR1, PYCR2, PYCR3, PYM1,
QARS, QPCTL, QRICH1, QRSL1, QSER1, QTRT2, R3HDM1, RAB10, RAB11B, RAB1A, RAB2B, RAB30, RAB39A, RAB3A, RAB40B, RAB40C, RAB4B, RAB4B-EGLN2, RAB5B, RAB5C, RAB5IF, RAB6A, RAB8A, RAB8B, RABGAP1,
RABGEF1, RABL3, RACGAP1, RAD23B, RAD51AP1, RAD51B, RAD54B, RAD54L, RAD9A, RAD9B, RAE1, RAET1G, RALB, RALBP1, RALGAPA2, RALGPS1, RALY, RANBP10, RANGRF, RAP2A, RAP2B, RARS2, RASGEF1C, RASSF7, RAVER1,
RBBP4, RBBP6, RBBP7, RBIS, RBL1, RBL2, RBM10, RBM14, RBM14-RBM4, RBM15, RBM23, RBM25, RBM27, RBM3, RBM39, RBM4, RBM42, RBM48, RBM4B, RBM5, RBM6, RBM8A, RBMX, RBMXL1, RBX1,
RC3H2, RCAN1, RCCD1, RCL1, RCN2, RCOR1, RCOR3, RDH11, RDH14, RECQL, RECQL4, RECQL5, REEP4, REEP6, RELCH, RELL1, RER1, RERE, RETREG3, RETSAT, REXO1, RFESD, RFPL3, RFT1, RFWD3,
RFX1, RFX2, RFX5, RFXANK, RGS14, RGS16, RGS2, RGS9, RGS9BP, RHEB, RHEBL1, RHOA, RHOB, RHOF, RHOQ, RHOT1, RHPN1, RHPN1-AS1, RIDA, RILPL2, RIMKLA, RIMOC1, RIOK3, RIPK2, RITA1,
RLIM, RMDN1, RMI1, RMI2, RMND5A, RND1, RNF103-CHMP3, RNF121, RNF122, RNF13, RNF138P1, RNF151, RNF157, RNF168, RNF169, RNF181, RNF20, RNF214, RNF26, RNF31, RNF34, RNF4, RNF40, RNF43, RNF44,
RNF5P1, RNF6, RNF7, RNFT2, RNGTT, RNU12, RNU4ATAC, RNU6ATAC, ROCK1P1, ROGDI, RP2, RPA1, RPA2, RPAIN, RPL10, RPL13, RPL13A, RPL13AP5, RPL14, RPL18A, RPL28, RPL35, RPL36AL, RPL41, RPL9,
RPLP0, RPLP1, RPLP2, RPN1, RPN2, RPP38, RPP38-DT, RPRD2, RPS19BP1, RPS2, RPS24, RPS26P11, RPS5, RPS6KA5, RPS6KL1, RPS9, RPSA, RPUSD1, RPUSD2, RPUSD3, RPUSD4, RRAGB, RRAGC, RRBP1, RRM1,
RRM2, RRN3, RRP9, RSBN1L, RSF1, RSPH1, RSPRY1, RSRC2, RSU1, RTBDN, RTL6, RTN4, RTN4IP1, RTRAF, RTTN, RUMY1, RUMY2, RUMY4, RUNX1, RUSC1-AS1, RUVBL1, RUVBL2, RWDD1, RWDD4, RYBP,
S100A1, SACK1D, SACM1L, SAMD4B, SAMD9, SAMTOR, SANBR, SAP130, SAP30BP, SAP30L, SAPCD2, SARAF, SARNP, SARS2, SAT1, SAT2, SAXO6, SBDS, SBDSP1, SBF1, SC5D, SCAF8, SCAI, SCAMP2, SCAMP3,
SCAND2P, SCARB2, SCARNA13, SCD, SCFD2, SCLT1, SCLY, SCML1, SCNM1, SCRN2, SCYL2, SCYL3, SDF2L1, SDF4, SDHAF1, SDR39U1, SEC11A, SEC11C, SEC14L5, SEC16A, SEC22A, SEC22C, SEC23B, SEC61G, SEL1L,
SELENOF, SELENOI, SELENOK, SELENOO, SELENOS, SEMA4F, SEMA6C, SENP2, SEPHS2, SEPTIN2, SEPTIN7P2, SERF2-C15ORF63, SERINC3, SERPINH1, SERPINI1, SERTAD1, SERTAD3, SESN2, SESN3, SET, SETD1A, SETD1B, SETD3, SETD5, SETDB2,
SETX, SF1, SF3A1, SF3B2, SF3B5, SFPQ, SFR1, SFT2D3, SFXN2, SFXN3, SFXN5, SGO1, SGO2, SH3BGRL3, SH3GL1, SHARPIN, SHB, SHBG, SHC1, SHC3, SHCBP1, SHKBP1, SHLD2, SHMT1, SHOC2,
SHPK, SHROOM2, SIDT2, SIGMAR1, SIN3A, SIRAL1, SIRT2, SIVA1, SIX1, SIX4, SIX5, SKA2, SKP2, SLAIN2, SLBP, SLC10A3, SLC11A2, SLC12A9, SLC15A4, SLC16A1, SLC16A13, SLC19A2, SLC1A4, SLC1A5, SLC20A1,
SLC25A17, SLC25A19, SLC25A25, SLC25A27, SLC25A28, SLC25A29, SLC25A3, SLC25A32, SLC25A33, SLC25A35, SLC25A36, SLC25A37, SLC25A38, SLC25A4, SLC25A42, SLC25A44, SLC25A46, SLC25A5, SLC25A5-AS1, SLC25A6, SLC26A2, SLC26A6, SLC27A1, SLC2A12, SLC2A4,
SLC2A6, SLC2A8, SLC30A1, SLC30A6, SLC30A7, SLC30A8, SLC30A9, SLC31A1, SLC33A1, SLC35A2, SLC35A4, SLC35B1, SLC35B4, SLC35D4, SLC38A10, SLC38A12, SLC39A1, SLC39A3, SLC41A1, SLC43A2, SLC52A2, SLC68A1, SLC7A1, SLC9A5, SLF1,
SLF2, SLFN5, SLX4IP, SMAD2, SMAD3, SMAD6, SMAP2, SMARCA2, SMARCA5, SMC3, SMC6, SMDT1, SMG1, SMG5, SMG7, SMG7-AS1, SMG9, SMIM12, SMIM15, SMIM29, SMIM7, SMNDC1, SMOC1, SMTN, SMYD4,
SNAI1, SNAI2, SNAI3, SNAP23, SNAPC1, SNAR-G2, SND1, SNHG10, SNHG29, SNHG5, SNHG9, SNORA26, SNORA50C, SNORA57, SNORA6, SNORA64, SNORA78, SNORA84, SNORD104, SNORD110, SNORD12, SNORD12B, SNORD49A, SNORD49B, SNORD50A,
SNORD50B, SNORD59A, SNORD60, SNORD61, SNORD68, SNORD74, SNORD75, SNORD76, SNORD77, SNRNP25, SNRNP40, SNRNP48, SNRPA, SNRPC, SNRPD2, SNRPD3, SNRPF, SNRPG, SNUPN, SNX11, SNX13, SNX8, SOAT1, SOCS4, SOCS5,
SOCS7, SOD1, SON, SORBS1, SORT1, SOX12, SOX4, SP1, SP2, SP3, SP4, SPACA5, SPAG4, SPAG5, SPAG5-AS1, SPAG7, SPATA24, SPATA2L, SPATC1L, SPC24, SPC25, SPCS2, SPCS3, SPESP1, SPIDR,
SPOUT1, SPRING1, SPRY2, SPRYD3, SPSB3, SPTLC2, SPTSSA, SPTY2D1, SQLE, SREBF2, SRF, SRGAP1, SRM, SRP14, SRP19, SRP9, SRPRA, SRRM1, SRSF1, SRSF2, SRSF3, SRSF6, SRSF8, SS18L2, SSBP2,
SSBP3, SSR3, SSR4, SSX2IP, SSX5, SSX7, ST3GAL3, ST7, STAG1, STAG2, STAG3, STAG3L3, STAG3L4, STAMBP, STARD3NL, STARD4, STARD5, STARD7, STARD9, STAT1, STAT2, STAT3, STC2, STIL, STIM1,
STIP1, STK10, STK17B, STK3, STK40, STKLD1, STMN1, STMN4, STOM, STOML2, STPG1, STRA13, STRBP, STRIP2, STT3A, STT3B, STX5, STX6, STX7, STXBP1, STXBP3, STXBP5, STYX, SUCLG1, SUCLG2,
SUCO, SUFU, SUMO2, SUMO3, SUN1, SUN2, SUOX, SURF4, SURF6, SUV39H1, SUZ12, SWI5, SWSAP1, SWT1, SYCP2, SYF2, SYNE3, SYNGAP1, SYNGR4, SYNM, SYVN1, SZT2, TACC3, TADA1, TADA2B,
TAF1, TAF15, TAF1A, TAF1B, TAF4, TAF4B, TAF5L, TAF6L, TAF8, TALDO1, TANGO2, TAOK3, TARBP2, TARS1, TARS2, TATDN2, TAX1BP3, TBC1D10A, TBC1D10B, TBC1D12, TBC1D17, TBC1D2, TBC1D22B, TBC1D31, TBCB,
TBCC, TBCCD1, TBCE, TBP, TBPL1, TCAIM, TCEANC, TCEANC2, TCERG1, TCF3, TCP1, TCTA, TCTN2, TCTN3, TDG, TDP1, TDP2, TDRD3, TDRKH, TECPR1, TECR, TEDC1, TEDC2, TEF, TENT5A,
TENT5B, TENT5C, TEPSIN, TERC, TERF1, TES, TESK1, TESK2, TEX2, TFB1M, TFB2M, TFCP2, TFDP2, TFE3, TFG, TFPT, TGFB1I1, TGFBR1, THADA, THAP1, THAP3, THAP4, THAP5, THAP8, THAP9,
THG1L, THNSL1, THOP1, THRAP3, THUMPD3, TIAL1, TICRR, TIGAR, TIGD3, TIMM10, TIMM17A, TIMM17B, TIMM44, TIMM50, TIMM9, TIMMDC1, TINF2, TIPE1, TIPIN, TK1, TLCD1, TLCD2, TLE3, TLE4, TLE6,
TLN1, TLX3, TM2D1, TM2D2, TM7SF2, TMA16, TMA7, TMBIM6, TMCC2, TMED1, TMED2, TMED5, TMED7, TMED7-TICAM2, TMEM120A, TMEM126A, TMEM126B, TMEM129, TMEM135, TMEM138, TMEM143, TMEM14C, TMEM160, TMEM161A, TMEM165,
TMEM167A, TMEM170A, TMEM170B, TMEM183A, TMEM183BP, TMEM184C, TMEM192, TMEM198, TMEM198B, TMEM201, TMEM205, TMEM217, TMEM222, TMEM231, TMEM238, TMEM243, TMEM245, TMEM250, TMEM256, TMEM256-PLSCR3, TMEM263, TMEM33, TMEM38A, TMEM45A, TMEM45B,
TMEM50B, TMEM52, TMEM53, TMEM59, TMEM60, TMEM67, TMEM69, TMEM79, TMEM86A, TMEM8B, TMEM9, TMEM91, TMEM94, TMEM97, TMPO, TMT1A, TMTC4, TMUB2, TMX2, TMX2-CTNND1, TNFRSF10B, TNKS, TNPO2, TNRC18, TNRC6B,
TOB1, TOB2, TOE1, TOM1, TOM1L2, TOMM34, TOMM40, TOMM40L, TOMM70, TOP2A, TOP2B, TOR1AIP1, TOR2A, TOR3A, TOX4, TP53, TP53BP1, TP53INP1, TP53INP2, TP53TG1, TPCN1, TPCN2, TPD52L2, TPGS1, TPGS2,
TPP2, TPRA1, TPRG1L, TPRKB, TPRN, TPST1, TPX2, TRADD, TRAF2, TRAF7, TRAFD1, TRAIP, TRAPPC1, TRAPPC11, TRAPPC12, TRAPPC3, TRAPPC6A, TRAPPC8, TREX1, TRIB1, TRIM11, TRIM24, TRIM32, TRIM35, TRIM45,
TRIM5, TRIM59, TRIM68, TRIO, TRIOBP, TRIP10, TRIQK, TRMT1, TRMT10A, TRMT10B, TRMT112, TRMT1L, TRMT2B, TRMT6, TRMT61B, TRNT1, TROAP, TRPT1, TSACC, TSLIG1, TSLIG2, TSLIG3C, TSNARE1, TSNAXIP1, TSPAN13,
TSPAN15, TSPAN3, TSPAN31, TSPAN33, TSPYL1, TSPYL2, TSR2, TSTD2, TTBK2, TTC1, TTC16, TTC21B, TTC23, TTC33, TTC41P, TTC9C, TTF2, TTK, TTLL11, TTLL13, TTLL5, TTLL6, TTYH3, TUBA1C, TUBB3,
TUBB4B, TUBG1, TUBGCP6, TUFM, TUG1, TULP2, TULP3, TUSC2, TUT1, TWF2, TXLNA, TXLNG, TXN2, TXNDC11, TXNDC16, TXNDC9, TXNIP, TXNL1, TXNL4B, TYK2, TYW1, TYW1B, U2AF1, U2AF1L4, UACA,
UAP1, UBA52, UBALD1, UBALD2, UBAP1, UBAP2, UBAP2L, UBB, UBE2C, UBE2D3, UBE2F, UBE2F-SCLY, UBE2I, UBE2S, UBE2T, UBE2U, UBE2W, UBE4B, UBFD1, UBL7, UBN1, UBP1, UBR5, UBTD1, UBXN6,
UCHL3, UCK2, UCP2, UFD1, UGP2, UHRF1, ULK4, UNG, UPF3B, UPRT, UQCC3, UQCC5, UQCRC2, URB2, USF3, USO1, USP1, USP14, USP16, USP2, USP20, USP21, USP22, USP32, USP39,
USP42, USP48, USP49, USP5, USP9X, UTP11, UTP18, UTP23, UVRAG, UVSSA, UXT, VAMP1, VAPA, VASH2, VBP1, VCL, VCP, VEZT, VGF, VIPAS39, VIRMA, VKORC1, VMA22, VMAC, VPS11,
VPS26A, VPS26B, VPS26C, VPS29, VPS35, VPS37C, VPS4B, VRK1, VRK3, WAPL, WARS1, WARS2, WASF2, WASHC3, WBP1, WBP11, WBP1L, WBP2, WDCP, WDHD1, WDPCP, WDR1, WDR19, WDR25, WDR3,
WDR37, WDR4, WDR45, WDR47, WDR53, WDR59, WDR5B, WDR6, WDR62, WDR7, WDR74, WDR77, WDR81, WDR83, WDR89, WDR91, WDTC1, WEE1, WFS1, WHAMM, WIPI1, WRAP73, WRN, WRNIP1, WTAP,
WWOX, WWP1, XAB2, XBP1, XKR9, XPC, XPO1, XRCC1, XRCC3, XRCC4, XRCC6, XRRA1, XXYLT1, YAF2, YBX1, YEATS4, YIF1A, YIF1B, YIPF4, YJU2, YJU2B, YPEL1, YPEL2, YPEL5, YWHAB,
YWHAQ, YWHAZ, YY1, ZBED5, ZBTB10, ZBTB11, ZBTB20, ZBTB21, ZBTB26, ZBTB3, ZBTB37, ZBTB4, ZBTB40, ZBTB47, ZBTB48, ZBTB5, ZBTB7A, ZBTB7B, ZC2HC1A, ZC3H10, ZC3H3, ZC3H6, ZC3H7A, ZCCHC14, ZCCHC17,
ZCCHC2, ZCCHC24, ZCCHC7, ZCCHC8, ZCWPW1, ZDHHC12, ZDHHC13, ZDHHC16, ZDHHC24, ZDHHC5, ZDHHC9, ZFAND2A, ZFAND4, ZFAND6, ZFP36L2, ZFP91, ZFP91-CNTF, ZFPM1, ZFYVE21, ZFYVE26, ZGRF1, ZHX1, ZHX1-C8orf76, ZKSCAN5, ZMAT2,
ZMYM2, ZMYM3, ZMYM5, ZMYND19, ZMYND8, ZNF100, ZNF101, ZNF107, ZNF133, ZNF136, ZNF138, ZNF14, ZNF143, ZNF17, ZNF174, ZNF182, ZNF189, ZNF195, ZNF2, ZNF20, ZNF200, ZNF207, ZNF211, ZNF213, ZNF253,
ZNF254, ZNF263, ZNF267, ZNF273, ZNF277, ZNF280A, ZNF280B, ZNF304, ZNF322, ZNF324, ZNF324B, ZNF326, ZNF331, ZNF343, ZNF354B, ZNF367, ZNF397, ZNF416, ZNF419, ZNF430, ZNF431, ZNF436, ZNF436-AS1, ZNF44, ZNF440,
ZNF441, ZNF443, ZNF444, ZNF446, ZNF449, ZNF460, ZNF473, ZNF48, ZNF490, ZNF500, ZNF503, ZNF503-AS2, ZNF512, ZNF513, ZNF519, ZNF526, ZNF543, ZNF544, ZNF548, ZNF552, ZNF555, ZNF556, ZNF559, ZNF559-ZNF177, ZNF561,
ZNF564, ZNF57, ZNF574, ZNF584, ZNF586, ZNF594, ZNF597, ZNF622, ZNF627, ZNF628, ZNF644, ZNF652, ZNF653, ZNF669, ZNF670, ZNF670-ZNF695, ZNF675, ZNF678, ZNF680, ZNF687, ZNF688, ZNF689, ZNF691, ZNF695, ZNF700,
ZNF706, ZNF708, ZNF714, ZNF738, ZNF749, ZNF766, ZNF768, ZNF77, ZNF771, ZNF774, ZNF775, ZNF776, ZNF785, ZNF789, ZNF79, ZNF791, ZNF799, ZNF8, ZNF815P, ZNF823, ZNF830, ZNF837, ZNF862, ZNF91, ZNF92,
ZNHIT3, ZNRF2, ZPR1, ZRANB3, ZSCAN2, ZSCAN20, ZSCAN23, ZSCAN31, ZSCAN32, ZSWIM1, ZSWIM3, ZSWIM4, ZSWIM6, ZSWIM8, ZWINT

Gene set: NFYB_ENCODE
